Organism: Danio rerio
Source: Alliance of Genome Resources disease annotations
Evidence codes: IEA electronic annotation

Associated genes (50):
- agtr2 (angiotensin II receptor, type 2): implicated via orthology, IEA based on Agtr2 (Rno)
- aldh1a2 (aldehyde dehydrogenase 1 family, member A2): implicated via orthology, IEA based on ALDH1A2 (Hsa)
- atp7a (ATPase copper transporting alpha): marker via orthology, IEA based on Atp7a (Rno)
- bmp4 (bone morphogenetic protein 4): marker via orthology, IEA based on Bmp4 (Rno)
- cbl (Cbl proto-oncogene): marker via orthology, IEA based on Cbl (Rno)
- elna (elastin a): marker via orthology, IEA based on Eln (Rno)
- ep300a (EP300 lysine acetyltransferase a): marker via orthology, IEA based on Ep300 (Rno)
- ep300b (EP300 lysine acetyltransferase b): marker via orthology, IEA based on Ep300 (Rno)
- frem1a (Fras1 related extracellular matrix 1a): marker via orthology, IEA based on Frem1 (Rno) | implicated via orthology, IEA based on FREM1 (Hsa), Frem1 (Mmu)
- frem1b (Fras1 related extracellular matrix 1b): implicated via orthology, IEA based on FREM1 (Hsa)
- gata4 (GATA binding protein 4): implicated via orthology, IEA based on Gata4 (Mmu)
- gata6 (GATA binding protein 6): marker via orthology, IEA based on Gata6 (Rno)
- htr2aa (5-hydroxytryptamine receptor 2Aa): marker via orthology, IEA based on Htr2a (Rno)
- htr2ab (5-hydroxytryptamine receptor 2Ab): marker via orthology, IEA based on Htr2a (Rno)
- igf1 (insulin like growth factor 1): marker via orthology, IEA based on Igf1 (Rno)
- igf2a (insulin like growth factor 2a): marker via orthology, IEA based on Igf2 (Rno)
- igf2b (insulin like growth factor 2b): marker via orthology, IEA based on Igf2 (Rno)
- igfbp3 (insulin like growth factor binding protein 3): marker via orthology, IEA based on Igfbp3 (Rno)
- igfbp5a (insulin like growth factor binding protein 5a): marker via orthology, IEA based on Igfbp5 (Rno)
- kif7 (kinesin family member 7): marker via orthology, IEA based on Kif7 (Rno) | implicated via orthology, IEA based on Kif7 (Mmu)
- lcn15 (lipocalin 15): marker via orthology, IEA based on Lcn2 (Rno)
- lrp1aa (low density lipoprotein receptor-related protein 1Aa): implicated via orthology, IEA based on Lrp1 (Mmu)
- lrp1ab (low density lipoprotein receptor-related protein 1Ab): implicated via orthology, IEA based on Lrp1 (Mmu)
- myrf (myelin regulatory factor): implicated via orthology, IEA based on MYRF (Hsa)
- ndst1a (N-deacetylase/N-sulfotransferase (heparan glucosaminyl) 1a): implicated via orthology, IEA based on Ndst1 (Mmu)
- ndst1b (N-deacetylase/N-sulfotransferase (heparan glucosaminyl) 1b): implicated via orthology, IEA based on Ndst1 (Mmu)
- nr2f2 (nuclear receptor subfamily 2, group F, member 2): implicated via orthology, IEA based on Nr2f2 (Mmu)
- pdgfra (platelet-derived growth factor receptor, alpha polypeptide): implicated via orthology, IEA based on Pdgfra (Mmu)
- pls3 (plastin 3 (T isoform)): implicated via orthology, IEA based on PLS3 (Hsa), Pls3 (Mmu)
- ptgdsa (prostaglandin D2 synthase a): marker via orthology, IEA based on Lcn2 (Rno)
- ptgdsb.2 (prostaglandin D2 synthase b, tandem duplicate 2): marker via orthology, IEA based on Lcn2 (Rno)
- ptger1a (prostaglandin E receptor 1a (subtype EP1)): marker via orthology, IEA based on Ptger1 (Rno)
- ptger1b (prostaglandin E receptor 1b (subtype EP1)): marker via orthology, IEA based on Ptger1 (Rno)
- ptger1c (prostaglandin E receptor 1c (subtype EP1)): marker via orthology, IEA based on Ptger1 (Rno)
- ptgir (prostaglandin I2 receptor): marker via orthology, IEA based on Ptgir (Rno)
- sftpba (surfactant protein Ba): marker via orthology, IEA based on Sftpb (Rno)
- slc6a4a (solute carrier family 6 member 4a): marker via orthology, IEA based on Slc6a4 (Rno)
- slit2 (slit homolog 2 (Drosophila)): marker via orthology, IEA based on Slit2 (Rno)
- slit3 (slit homolog 3 (Drosophila)): implicated via orthology, IEA based on Slit3 (Mmu)
- sod1 (superoxide dismutase 1, soluble): marker via orthology, IEA based on Sod1 (Rno)
- sod2 (superoxide dismutase 2, mitochondrial): marker via orthology, IEA based on Sod2 (Rno)
- sox7 (SRY-box transcription factor 7): implicated via orthology, IEA based on Sox7 (Mmu)
- tnfa (tumor necrosis factor a (TNF superfamily, member 2)): marker via orthology, IEA based on Tnf (Rno)
- vegfaa (vascular endothelial growth factor Aa): marker via orthology, IEA based on Vegfa (Rno)
- vegfab (vascular endothelial growth factor Ab): marker via orthology, IEA based on Vegfa (Rno)
- wt1a (WT1 transcription factor a): implicated via orthology, IEA based on Wt1 (Mmu)
- wt1b (WT1 transcription factor b): implicated via orthology, IEA based on Wt1 (Mmu)
- zfpm2a (zinc finger protein, FOG family member 2a): implicated via orthology, IEA based on ZFPM2 (Hsa), Zfpm2 (Mmu)
- zfpm2b (zinc finger protein, FOG family member 2b): implicated via orthology, IEA based on ZFPM2 (Hsa), Zfpm2 (Mmu)
- zgc:153704 (zgc:153704): marker via orthology, IEA based on Lcn2 (Rno)

Further genes annotated to more specific terms (2):
- lrp2b (low density lipoprotein receptor-related protein 2b)
- lrp2a (low density lipoprotein receptor-related protein 2a)

Disease: congenital diaphragmatic hernia
A diaphragm disease characterized by the lack of development of all or part of the diaphragm, which results in an abnormal opening that allows the stomach and intestines to move into the chest cavity and crowd the heart and lungs.
Identifier: DOID:3827
Synonyms: agenesis of hemidiaphragm; Bochdalek hernias; CDH; congenital diaphragmatic defect; congenital diaphragmatic defects; congenital diaphragmatic hernias
Parent terms: is a physical disorder; is a Congenital Abnormalities; is a Diaphragmatic Hernia
Child terms with annotated genes: Donnai-Barrow syndrome (2)
